PFOCR Pathway Figure Associations 2024
Organism: Homo sapiens
Source: Harmonizome
Sets of genes/proteins extracted from pathway figures in research publications using optical character recognition, updated for 2024

BPNT1, ETHE1, SUOX (PMC11014885__F4; Endosymbiont Tremblaya phenacola influences the reproduction of cotton mealybugs by regulating the mechanistic target of rapamycin pathway (Pathway Figure Optical Character Recognition, ))
CD14, CHIT1, NEU1, STAT3, TLR2 (PMC10973144__F3; Pathological macrophages that promote inflammation or fibrosis have altered metabolism as a results of lung injury (Pathway Figure Optical Character Recognition, ))
GAL, RHO, SRF, SRI (PMC139817__F7; Regulatory interactions between SRF and TCF (Pathway Figure Optical Character Recognition, ))
EGF, EGFR, GRB2, SHE (PMC1679905__F6; Signalling routes emanating from the epidermal growth factor receptor (EGFR) (Pathway Figure Optical Character Recognition, ))
FOXO1, IL1B, NLRP3, TXNIP (PMC10151556__F1; An update on the role of thioredoxin-interacting protein in diabetic kidney disease: A mini review (Pathway Figure Optical Character Recognition, ))
GC, NEB, SRC (PMC10418884__F10; Regulatory pathway of GR (Pathway Figure Optical Character Recognition, ))
EGR1, ICAM1, PLG (PMC3124103__F1; Transcription factor NFKB regulates the cellular response to inflammatory and oxidant stress, as well as stretch (Pathway Figure Optical Character Recognition, ))
EGFR, LINGO1, MAG, RHO (PMC2259386__F1; Prototypical myelin-derived neurite growth inhibitors, their receptors and intracellular signaling pathway (Pathway Figure Optical Character Recognition, ))
ALAD, BOC, CPO, UROD, UROS (PMC3136693__F1; Chemical heme biosynthesis pathway (Pathway Figure Optical Character Recognition, ))
BDP1, BRF2, DSE, TBP, TXN (PMC2684849__F3; Transcriptional regulation of human small nuclear RNA genes (Pathway Figure Optical Character Recognition, ))
DAP, TTK (PMC1436016__F7; The JNK pathway promotes and maintains mitosis until the mitotic-to-endocycle transition point (Pathway Figure Optical Character Recognition, ))
AKR1B1, FAS, PGF, SMAD2, TWIST1, TWIST2 (PMC10138520__F5; Lipid metabolic reprogramming in TNBC (Pathway Figure Optical Character Recognition, ))
F12, PF4, PLG, TF, TFPI (PMC1124928__F4; Coagulation, fibrinolysis, and angiogenesis in cancer (Pathway Figure Optical Character Recognition, ))
EGR1, GATA4, RHO (PMC2668954__F4; Mechanotransduction gone awry (Pathway Figure Optical Character Recognition, ))
CUBN, DBP, FOXO3, LRP2, VDR (PMC11279438__F1; Vitamin D’s role in skeletal muscle (Pathway Figure Optical Character Recognition, ))
APC, GSK3B, LPA (PMC3133882__F4; Diverse mechanisms for activation of Wnt signalling in the ovarian tumour microenvironment (Pathway Figure Optical Character Recognition, ))
BID, GAS2, XIAP (PMC1236692__F3; Caspase signaling and its modulation (Pathway Figure Optical Character Recognition, ))
BMP2, BMP6, BMP7, SMAD2 (PMC11314424__F3; Diagram summarizing the effects of salidroside (SAL) on cellular signaling pathways (Pathway Figure Optical Character Recognition, ))
CERKL, ERF, LOX, MYB, TF (PMC10223772__F5; Proteins related to resistance in HIGS lines infected with A. flavus (Pathway Figure Optical Character Recognition, ))
CDK4, CDKN2A, MDM2 (PMC10814159__F3; MDM2 and CDK4 pathway regulation (Pathway Figure Optical Character Recognition, ))
MYD88, NEK7, NLRP3, TLR4 (PMC11356930__F4; MEHTCMPs on the NLRP3 signaling pathway (Pathway Figure Optical Character Recognition, ))
CUL4A, LATS1, MST1, S100A16 (PMC10158029__F12; The regulator mechanism of S100A16 in Glioma (Pathway Figure Optical Character Recognition, ))
ATF2, BCL2, SRF (PMC11314049__F5; Schematic illustration of reactive oxygen species (ROS)-mediated activation of various cell signaling pathways in the skin (Pathway Figure Optical Character Recognition, ))
CBL, EGFR, IDS (PMC2413058__F7; Myopic acts in the endocytic pathway to enhance signaling by the Drosophila EGF receptor (Pathway Figure Optical Character Recognition, ))
BID, FADD, TRADD, TRAF2 (PMC317073__F7; Regulation of TNF-R1signaling pathways during apoptosis (Pathway Figure Optical Character Recognition, ))
ATF6, CCL17, CCL22, CCR4 (PMC10474093__F9; Working model (Pathway Figure Optical Character Recognition, ))
FADD, GC (PMC2195905__F10; Hypothetical model for the role of c-FLIPL in affinity maturation of the Ab response (Pathway Figure Optical Character Recognition, ))
EDA, FAS, GLA (PMC1480427__F1; ω3 LC-PUFA and ω6 LC-PUFA biosynthetic pathways (Pathway Figure Optical Character Recognition, ))
BAX, BID, FADD, HTRA2, TRADD, XIAP (PMC10930821__F1; Common intrinsic and extrinsic apoptotic signaling pathways induced by anticancer drugs (Pathway Figure Optical Character Recognition, ))
CUL1, RBX1, REL, RHD, SKP1 (PMC3193406__F2; Positive and negative domains regulating p100 processing (Pathway Figure Optical Character Recognition, ))
